Organism: Homo sapiens
Source: Harmonizome dataset GO Molecular Function Annotations 2015
Set type: molecular function

Genes (11):
MBD3, MBD1, ZBTB21, ZBTB4, LRWD1, MBD2, MECP2, DNMT1, ZBTB33, ZBTB38, UHRF1

Set: methyl-cpg binding
Interacting selectively and non-covalently with a methylated cytosine/guanine dinucleotide. (Gene Ontology, GO_0008327)
Link: http://amigo.geneontology.org/amigo/term/GO:0008327
